ZBTB32 (zinc finger and BTB domain containing 32)
Homo sapiens, ChEA3 tissue library, muscle

Content: genes co-expressed with the factor in samples of this tissue

Co-expressed genes (300):
RP11-55J15.2, RP11-23J9.7, CTD-2547E10.6, AC092835.2, AC005779.2, RP11-403I13.4, AC007389.1, PFN1P3, RP11-77K12.5, AC004381.8, TMEM247, AC090958.5, RP11-433C9.3, GIMD1, REG3A, GS1-600G8.4, RP11-343C2.9, AC025263.3, RP3-465N24.5, CEACAM20, RP5-937E21.8, PPP1R2P1, LMAN1L, RNASE2, H3P4,
SIGLEC22P, RP4-614O4.11, RP11-343C2.7, PDZK1P1, UOX, RP11-508N22.9, IGHE, CPLX3, DEFB109B, SMURF2P1, MRPL35P3, RP11-848G14.2, C3orf85, GLUD1P6, RP11-73B2.6, RP11-84A14.6, ANTXRLP1, CTD-2285G11.1, FAM25BP, XX-FW81066F1.2, RP11-15B24.3, RP11-885B4.2, CYP4A26P, CTD-2313N18.7, OOSP1,
RP11-1223D19.2, GPR79P, RP11-697N18.3, PSPC1P1, SAA2-SAA4, C11orf97, CCDC196, RNASE7, ANKRD62P1, IFITM4P, RP11-586K12.13, SCAMP1, GJB4, TCL1B, CYP4F2, RP11-382B18.5, TDH, SPTLC1P1, YTHDF3, CLEC20A, RP11-141C7.5, ENPP7P3, MIPEPP3, MS4A15, OR7E101P,
RNF186, RP11-145E5.5, TRIM26BP, SNX18P2, WHR1B, RP11-322N21.2, CTC-479C5.6, OR5BK1P, PGBD4P3, RNY4P13, IMPA1P1, HSFY2, FAM25A, RP11-402G3.5, CTD-2666L21.1, DEFB109D, NME2P1, RP11-262H14.11, RP11-131M6.1, OR2C3, PRSS2, KRTAP5-2, PKD1L3, ENPP7P4, ATXN3L,
RP11-369J21.13, HSD3B1, MT1X, PPP1R2P2, UBE2Q2P6, PARP4P3, AC144568.4, LINC00674, OR5H5P, RP11-1221G12.2, FAM187B2P, AC003958.1, KRT41P, HCG22, RAB40AL, AC009120.3, MUC22, UBE2Q2P16, DEFB131A, CSPG4P5, ZBTB45P1, VPS11, PPP1R2, PFN1P4, ANTXRL,
CHST4, RP11-1223D19.1, SFTA2, PRSS51, RP11-741G21.1, RP11-119D9.4, RP11-69H7.2, SIGLEC6, OR5BT1P, HCG27, RPS21P4, XXBAC-BPG32J3.20, CALHM6, RP11-505K9.4, HLA-DRB6, ACMSD, CD99P1, AL365273.1, RP11-192N10.2, MICE, RNF2P1, RP11-475I24.9, RP11-686G8.1, LINC00431, GOLGA8M,
ATE1OSP, ESRRAP2, RP11-81A22.5, RP11-403P17.5, SPINK7, AGAP13P, BP-2171C21.2, SNX18P26, HMGN2P20, SRD5A2, OR4A40P, RP11-763B22.3, AC010547.9, RP11-213G2.1, RP11-440I14.4, SMIM2, RP11-206L10.8, PPP1R2P6, KRT18P12, RP11-474N8.9, RPSAP41, SPDYE18, MGAM2, TMED6, CYP2G1P,
ALPP, HMGN2P27, C3orf86P, AC243587.1, HMGN2P5, RP11-50E11.2, OR2A1, RP11-96L14.7, RP11-844P9.2, RP11-346J10.2, ACKR5, RP11-204M4.2, GS1-259H13.13, RP11-403I13.9, RP11-106M3.2, STRIP1, RP11-294C11.9, RP11-236F9.2, TMEM139, GRAMD4P2, RP11-495P10.10, ULK4P2, RP11-553K23.2, SEPTIN14P19, OR4N2,
RIOX1, RP11-322E11.6, SULT1A3, FCGR1A, GJA9, DEFB109A, RP11-529I21.2, OR6E1P, NBPF5P, RP11-335G20.7, TEX21P, RP11-407P15.1, RP13-644M16.4, RNASE3, AC090774.2, NUPR2, RP11-303G3.6, ACSM4, LILRA3, MOXD2P, CSPG4P3Y, CSPG4P4Y, CTC-295J13.3, RP11-113K21.3, NR2E3,
RP11-478C6.2, RP11-795F19.5, ABCB1, ABHD16A, CTC-459F4.6, RP11-104G3.2, KIZ, XXBAC-BPG181B23.6, PGA4, NOL12, DPPA2P4, AC018804.6, IDSP1, TMEM61, RP11-402G3.3, RP11-294C11.11, CYP4F25P, RP11-23J9.6, ACR, CEP164P1, RP11-83J16.3, EEF1DP2, TRGV3, RP11-157L3.6, RP11-248C1.3,
LA16C-306E5.2, RP11-746M1.8, RP11-27I1.4, PTCHD3P1, RP11-119F19.4, PGA5, CYP2G2P, ZFP92, CTC-250P20.2, AC000095.12, FAM74A3, RP11-466P24.5, UGT2B7, PDXDC1, GHRL, LMO7DN, AF011889.5, SERHL2, REP15, GRIFIN, C20orf204, TRGV2, RP11-274B21.13, TMEM238L, MRPS6P2,
AP005242.1, CFAP99, PLGLB2, OR52V1P, RAB44, NPM1P23, AC108938.5, TRGV4, GLUD2, ENDOU, TPTE2P3, ZP3RP, ZNF550, RP11-166N6.3, NFATC3, AC131097.4, AC005255.5, PIK3R6, AC016582.2, GLUD1P3, FRG2KP, CELF6, KIF28P, E2F4, MISFA
